GO term: extracellular region
Species: Macaca mulatta
Database: Gene Ontology annotations
Description: The space external to the outermost structure of a cell. For cells without external protective or external encapsulating structures this refers to space outside of the plasma membrane. This term covers the host cell environment outside an intracellular parasite.
Identifier: GO:0005576
Synonyms: extracellular
Parent terms: is a cellular anatomical structure
Child terms with annotated genes: external encapsulating structure (430); hyaluranon cable (2); synaptic cleft (20); extracellular organelle (100); mucus layer (4); blood microparticle (5); perivitelline space (1); extracellular protein-containing complex (139)
Aspect: cellular component
Evidence codes: EXP inferred from experiment; IBA biological aspect of ancestor; IEA electronic annotation; ISS sequence or structural similarity

Genes annotated directly (10):
- ACE2 (angiotensin converting enzyme 2): located in, IEA | is active in, IBA; IEA
- CD40LG (CD40 ligand): located in, IEA; ISS | is active in, IBA; IEA
- CKM (creatine kinase, M-type): is active in, IBA | located in, ISS
- DEFB118 (defensin beta 118): located in, EXP PMID:11564719; IEA
- DPYSL3 (dihydropyrimidinase like 3): located in, ISS
- ECRG4 (ECRG4 augurin precursor): is active in, IBA | located in, IEA; ISS (produced by pancreatic endocrine cell) PMID:17284679
- EVA1C (eva-1 homolog C): colocalizes with, IBA; IEA
- IL3 (interleukin 3): located in, IEA | is active in, IBA; IEA
- SULF1 (sulfatase 1): located in, ISS; IEA | is active in, IBA
- UMOD (uromodulin): located in, IEA | is active in, IBA; IEA

Genes annotated directly: located in, IEA (821):
CPB2, FABP3, BPIFA4, F7H5Y1, COL5A1, TMPRSS6, MMEL1, F7DFA6, BTBD17, DNASE1L2, DNASE1, PLA2G3, NPB, DEFB132, DNASE2B, OSM, A0A5F8ATP7, TSPEAR, AFM, COL26A1, SRGN, A0A1D5RGV2, A0A5F8APD5, CLCA1, A0A5F8A738,
A0A5F8AN16, A0A5F7ZG12, MATN4, SPINK4, CTRB2, ASAH2, CHSY1, LOC708398, PGK1, HYAL3, ANGPTL1, SMPD3, ERAP1, COL6A1, BPIFB3, PTPRZ1, FBLN2, PAMR1, FCGR2B, LGALS4, CGREF1, PCSK5, A0A5F7ZC88, NPC2, A0A5F8AL51,
F7A8G3, ANOS1, NUCB2, OTOL1, CTSE, A0A5F7ZMN5, TRIM5, MDK, A0A5F8A6W5, NTS, CCBE1, A0A5F8A5A5, DNAAF4, A0A5F8A5V0, SEMA3B, SRPX2, TECTA, CRYAB, TIMP2, A0A5F8APY1, THBS2, DNAAF11, DIPK2B, ADAMTS9, OTOG,
A0A5F8A3T7, LOC701554, AGGF1, IL1RAP, EMID1, HJV, DKKL1, A0A5F8ALU4, ST3GAL1, A0A5F8A8Q9, NMU, MSLN, IL1R1, F7DFB4, PRSS22, TNFSF9, ITIH3, A0A5F8AF16, COL6A2, DSG2, A0A5F8AD54, PRSS35, A0A1D5Q6P8, ANGPTL7, CD63,
NMS, LOC114673168, ITIH1, PRSS53, GALNT1, EFEMP1, A0A5F8ABM3, TIMP4, LOC702844, DEFB122, DEFB135, LGI3, PRSS12, IL17RB, COMP, CFP, A0A5F8AAQ7, MMP12, ERBB3, A0A5F7ZLX2, A0A5F8AQX5, TNFSF8, GPT, PNOC, UTS2B,
HHIPL2, A0A5F8ADE3, VSTM2A, SCPEP1, IL1R2, SPINK9, IL17D, VWF, FCGR2A, MTCL2, CRY2, AXL, PDGFRL, PLA2G6, A0A5F7ZQS4, COL3A1, LIFR, IL22RA2, PRG4, CCL20, FURIN, GLT1D1, ANGPT1, COL11A1, NRN1,
DIPK2A, LOC694706, PLA2G2F, IGKV1D-42, APLN, WFDC3, HMCN1, A0A5F8ASD0, LOC106999672, PECAM1, A0A5F8A090, A0A5F8A0A9, IL21, CD163, GPX6, KITLG, USH2A, IL17B, HTRA1, LOC695018, EPDR1, TMPRSS11B, COL5A3, TINAGL1, CA11,
HTRA4, F3, ITM2B, NTN4, MGAT4A, A0A5F7ZP38, A0A5F8A587, PYGB, SCG3, TGFBR3, AOAH, ADGRE5, F7EYA0, LOC114679273, A0A5F8ASP9, ADCYAP1, AFP, VASN, LOC114675439, A0A5F8ADS5, A0A1D5R940, TCTN1, LTBP1, F7GMK5, CD70,
CD44, DNAAF2, CLPS, GUCA2A, CXCL12, CEL, A0A5F7ZA98, DEFB121, FGL2, TNFRSF11B, DEFB134, CPN2, BPIFA2, CD109, CD2, ENOX2, DAG1, IFNE, ANGPTL2, TPT1, PTH2, LOC100423381, SPINT1, LOC574382, MGP,
LGMN, ANKRD24, A0A1D5RJU6, GPX5, CD74, IFNAR2, NAMPT, ADAMTS15, DEFB115, SPINK2, SSC5D, NXPH4, FGB, VWA1, FGFBP1, EMILIN3, A0A5F7ZWL0, F13B, DEFB116, EGFL8, LAMP2, ENOX1, NXPH1, TMPRSS11A, PIGR,
CETP, SPATA20, ERFE, DLK1, GNPTG, RARRES2, ITGAM, F2, IL17C, AMBP, A0A5F8ABC4, APOL4, CSTA, RNASE9, CSTB, DPP4, GLA, NTN3, B3GAT1, LRRC17, F6YD24, CCDC126, APOL2, TNFSF13, PCSK6,
NXPH3, NOTCH2, ST8SIA4, A0A1D5R185, LOC716834, C1QA, THBS4, GLIPR1, A2M, COL2A1, ADGRB1, ECM1, A0A5F8AUP2, PGRMC1, SPP2, FJX1, F7GIC0, FGFBP3, FAU, NDP, C1QBP, A0A5F7ZWI2, INSL4, FABP5, FAM3B,
PENK, ZPBP, PLA2G12A, DAO, ST3GAL2, APOM, FAM237A, COL10A1, CXCL3, CYB5D2, PTX4, PDIA6, C5, A0A5F7ZK07, RLN2, CLPSL1, A0A5F8AB97, A0A5F8AFC4, SVBP, CST6, OVCH1, C9orf72, ITIH4, APOO, F7A308,
BACE2, LOC106996453, TREM2, ABHD15, TNC, FGA, ZPBP2, ACAN, REG4, ANGPT4, ADAMTSL5, COPA, A0A5F8A5U3, SAA1, LOC114675548, DPT, ACP3, ENPP6, IL40, APOA2, PLA2G7, FCGR1A, H9H5G1, ST8SIA2, MGAT5,
ISM2, GLB1, LOC106999628, PNLIPRP3, APOA4, DHRS13, LOC694646, MMP8, PCOLCE, FIBIN, MUC5B, SPARC, LEAP2, RNASE1, PRADC1, PINLYP, AGA, LGALS3BP, SLURP1, ALB, ZBED3, A0A5F8ADD2, STX2, FUCA2, RLN3,
A0A5F7ZMT1, PSAPL1, CCDC39, HP, A0A5F8A7G3, ST14, PRCD, ROAD-1, NRP1, ADAMTS13, COL11A2, NTN5, A0A5F8ATD5, NGF, A0A5F8ADC6, ENTPD6, VSTM2L, TEK, TXN, PYCARD, COLEC11, H9H2S9, IL6R, A0A5F8AK19, ARSK,
C3, APOA5, CHID1, COL25A1, IGKV1-5, F13A1, BMPER, F7HL06, INSL5, ADAMTS4, ITGBL1, SCGB1C1, A0A1D5QE93, TMPRSS2, GBA1, PATE4, DEFB119, A0A5F7ZKE9, F6WAM6, LOC114673169, NAXE, A0A1D5QRB6, CD48, CST11, H9H302,
ADAMTS3, GPI, LOC106993052, MSMB, MMRN2, COL24A1, SERPINH1, CXCL11, UTP11, MAN2A1, LOC735307, SAA4, PM20D1, MATN1, A0A5F7ZPD6, MTCL3, COL8A1, VIT, SERPINI2, ITIH5, PCOLCE2, DNAJC9, C8G, A0A5F8AT10, A0A1D5RA07,
COL1A1, A0A5F8A387, THBS3, EMILIN1, PROK1, F7DF92, H9H523, CFI, A0A5F8A1C2, QPCT, DEFB128, PROK2, TULP2, S100A4, SPAG17, CALU, MMP21, SCG5, A0A5F7ZKJ6, A1BG, MLN, SPN, A0A5F8AQJ2, MERTK, A0A5F7ZNC6,
A0A5F8AGS5, EPHB2, FKRP, H9H4Y2, LOC100430373, CORT, FAP, VWCE, SLIT2, C4BPB, CXCL14, TNFSF18, A0A5F7ZUR1, A0A5F7ZVF3, PLOD3, XYLT1, F6W6B2, KARS1, HTRA3, FKBPL, VTN, OTOR, PDYN, A0A1D5RDJ5, APOH,
NOTCH3, A0A5F7ZL98, LGI2, LOC697943, AOC1, CALR, A0A5F7ZTS0, A0A5F8A8Y8, PLAC1, A0A5F8AL44, UCN, APOL6, BPIFB1, SERINC2, A0A5F7ZT89, A0A1D5Q4P2, DEFB108B, LCN6, C2, FCN2, NMI, LOC100424064, PLA2G5, TNFRSF6B, SEMA3G,
A0A5F8A5J1, ISLR, IFI30, CDH13, LOC100427524, A0A5F8AKA0, ERO1A, CSH1, MATN2, APOB, LOC114670789, DPP7, ADAMTS20, APOC2, CRIM1, A0A1D5Q4U0, IL15RA, SAA2, A0A1D5Q456, FGFBP2, OLR1, LOC702046, MAN2B2, WFDC8, ADGRB2,
COL27A1, C4H6orf120, LMAN2, A0A5F7ZGG3, A0A5F7Z834, NTN1, QRFP, PAEP, A0A5F8AD47, TNFRSF1A, TNNC2, A0A1D5QWN5, ANGPTL4, KIT, SVEP1, LY96, LOC702421, PAPLN, DEFB123, HAPLN1, TULP3, DNAJB11, OOSP4B, PRF1, MUC13,
OOSP1, COCH, F7EN98, IL4I1, PRSS33, MXRA5, F6YSK1, A0A5F7ZYH7, COL9A1, IL25, ENPP3, ENTPD5, NPC1, MFAP4, VNN3, AGR2, A2ML1, SOD1, LOC100427314, TMPRSS4, SSPO, GSDMD, ST6GAL1, COL1A2, PNLIPRP1,
S100A13, LOC722294, A0A5F7ZBT4, ROAD2, ZBED1, TAC3, A0A5F7ZPE0, ADAMTSL2, PCDH12, CST9L, MATN3, SEMA3F, ADAMTSL4, TMPRSS11F, TMEM98, ADPGK, F7HD17, NENF, A0A5F8AH97, A0A1D5QG59, COL8A2, A0A5F7ZBK1, IL33R, CORIN, PLA2G1B,
CD160, ALLC, INSL6, MIA, IGFALS, CRTAP, SPINK1, VASH1, GALNT2, A0A1D5R7D7, F7FDU7, GATD1, VPREB3, FBN2, NUCB1, EGFL6, LAG3, HSD11B1L, APOLD1, C4B, CDH1, XPO7, COL18A1, A0A5F7ZCL0, GUCA2B,
GGH, APOC4, COL20A1, SLIT3, LAMB1, ANXA1, A0A5F7ZIK9, IL11RA, MNP2, EDIL3, NPW, XYLT2, TGFBI, PTGFR, SORL1, NGRN, TGM4, IFNA2, TFRC, CD34, TUB, A0A5F7ZCW9, PRRG1, NRG4, IGLV3-27,
FGL1, EMILIN2, CTHRC1, PLA2G2D, RNASE10, CNP, LOC574308, ENDOU, PGA4, CST12, A0A5F8A442, A0A5F7ZFP0, S100A9, A0A5F8A1X1, LOC703390, FBN1, LRP8, DSC3, F6UNH0, CEACAM16, ARG1, ADAMTS10, A0A5F7ZDK2, HHIP, VWA2,
NXPH2, F7H7A1, ADNP, ADAMTS19, PLA2G2E, F7EF63, LOC721200, SDF2, NCAN, FLT1, NDNF, ESM1, SDF2L1, VWA7, LOC106995352, ST6GAL2, SPAG11B, ADAMTS5, A0A1D5QHK7, ZC3H13, ISG15, VCAN, A0A5F7ZYZ1, A0A5F7ZIA8, FCN3,
LOC107000809, THBS1, COL5A2, IL17F, VSTM4, CP, CFB, MTCL1, GZMM, S100A8, A0A5F8AQ49, HMGB1, LOC574383, A0A5F8A539, NRN1L, ITIH2, A0A5F8AHN8, FAM161B, PRSS23, HSP90AB1, DAND5, TMPRSS11D, CEMIP, CTRL, ARSG,
GDI2, A0A5F7ZX70, A0A1D5Q4Y7, F7HU19, PLA2G2A, A0A5F7ZD63, PDZD2, JCHAIN, IFI35, FBLN1, CXCL1, MAN2B1, CRB1, LOC717517, IDE, A0A5F8AK35, THSD4, A0A1D5QNI2, A0A1D5QLV4, PIBF1, LOC723314, A0A5F8ABZ4, B2M, A0A5F8A8G1, A0A5F7ZTN4,
PLA2G12B, ANGPT2, LIPH, SPARCL1, PLA2R1, TSKU, FGG, ANGPTL6, A0A5F7ZQJ9, TMX1, A0A5F7ZR48, IL16, A0A0B4J1D2, GC, ODAD4, HSPB6, CCL24, JAM3, OC90, TBC1D15, ANGPTL3, LYNX1, LOC714514, TMPRSS11E, LOC106995402,
LOC722305, FCER1A, OLFML3, ITIH6, SNRPA1, PDIA4, A0A1D5QFU0, PLA2G2C, LY6G5C, A0A5F8AUD6, RBP3, RELN, NPS, ASAH1, F7H150, A0A5F7ZAS6, CD163L1, FN1, TNXB, ISM1, A0A5F8APL6

Genes annotated directly: is active in, IBA | located in, IEA (528):
WFDC10A, CCN6, LOC701715, PDGFB, TFF2, SHH, CCL14, CCL7, TNFAIP6, PI3, SERPINA10, REG3G, BMP15, GPLD1, CXCL6, SERPINI1, GPX3, PLA2G15, WNT10A, CER1, MSMP, SCGB1A1, PXDNL, IL26, PLG,
PAPPA2, LOC711810, FLT3LG, AGT, BPIFA1, PF4, LOC114675435, LOC114676064, EGFL7, CLEC11A, SCGB1D1, GHRL, PGLYRP4, FSTL5, A0A1D5RF97, CLEC18A, CXCL9, MYOC, SERPINB12, IGFBP7, AGRP, DKK1, OXT, DKK4, PON1,
PGLYRP3, C9, CCL21, CPZ, A0A5F7ZAK2, BMP5, IFNA10, HEXB, DKK2, EDN1, WFDC10B, LOXL2, SELP, RNASET2, FAM174C, PPT1, A0A5F8AN13, NTF4, LOXL4, AMH, RTD1A, CST7, KAZALD1, SEMA3D, WIF1,
SEMA3C, NRG3, C1QL2, IL36B, ANGPTL8, BPI, DEFA6, TAFA1, GPC1, GDNF, DHH, TNFSF11, IFNB1, KLK8, FAM3C, DKK3, APCS, BCHE, SMR3A, DRAXIN, C6, LOC710568, LCN2, FGF21, SMR3B,
CCL16, CRISPLD1, SST, HPX, IGFBP1, SEMA3A, SFRP5, LOC699676, MST1, VCAM1, CHRDL1, IGFBPL1, LTA, GDF11, P60031, VGF, SERPINA9, LOC701315, FASLG, NICOL1, LOC713135, LOC114674079, LYG2, KLK3, LOC695594,
FGF7, XCL1, BPIFC, C1QTNF8, FGF23, FAM20C, EDA, MELTF, CRIPTO, F11, LOC114675602, A0A5F7ZH18, CCL23, FGF10, LOC697008, PTX3, LOC114673087, MZB1, RNLS, GREM1, IGFBP4, LACRT, C4H6orf58, GKN1, PROS1,
KLK4, WNT6, VEGFD, PKDCC, CCL4L1, DEFB114, CXCL13, LOC694235, SERPINB7, CHRD, UTS2, TCN1, TFF1, IL36RN, FSHB, SERPINA11, ADM, MBL1, C1QTNF4, CGB8, CELA1, C1QL1, MMP14, DEFA1, CHRDL2,
CCL28, NODAL, LHB, CCDC3, LOC694631, INHBA, WNT8B, NMB, LOC709274, FGF6, ARTN, LOC114680397, SERPINA12, TLL2, IFNA13, LOC100430627, FGF19, TG, FAM20A, CCN5, OLFML2B, LOC100426537, CPQ, CLU, TSHB,
FRZB, LOC713067, ORM1, A0A5F7ZRN1, CA6, CHGA, SERPIND1, PGF, KLKB1, IGFBP5, LOC114674119, PI16, TFPI2, LOC114675504, FLRT1, TNFSF14, SMOC1, ENPP1, PRRG2, PNLIPRP2, OLFM4, GLDN, BMP10, DEFA4, METRNL,
GDF15, CRP, BMP4, SCT, IL38, C1QTNF5, FGF18, CRHBP, CPA5, ATRN, A0A5F7ZAL9, FETUB, LOC718677, GDF1, RSPO4, SPP1, IHH, WNT2B, TAFA4, REG1B, P82320, WNT9B, WNT16, CPA2, LOC574310,
NBL1, IGFBP6, SERPINB13, RSPO2, LOC710487, LCN1, INSL3, AZGP1, FGF9, MANF, REG1A, NPPA, BMP8B, CPA1, CREG1, IL31, KLK11, THPO, IL37, GCG, FGF2, NRG2, ZG16, SFRP1, C8A,
MMP9, WFDC12, H2BC12, IGF2, SERPINE3, DEFB130B, LOC701920, WFDC5, FGF5, SFRP2, FLRT3, CSH2, CALCA, LOC710751, MBL2, CXCL10, CSH3, INHBC, NPPB, LOC106995851, R3HDML, PLAU, IFNK, LOC703284, PON3,
POMC, SERPINB5, PODN, SOSTDC1, CCN1, A0A1D5QYU1, LRG1, PRSS54, LOC701220, GZMA, FGF4, LOC100423131, XDH, APOF, A0A1D5QG97, LOC693962, HMCN2, COLEC10, RNPEP, CTSL, LOC100423954, SPINK6, IL22, LOC712306, HABP2,
WFIKKN1, A0A1D5QEU7, IL36G, LOC106994757, GPHB5, EREG, SELE, CCL27, CST3, OLFM2, GLIPR1L1, SCGB3A1, LPO, C4BPA, CCN4, FGF8, A0A5F7ZDX7, PGC, IFNL3, C1QB, WNT4, AVP, MYDGF, ITLN1, IL1RN,
LOC114677048, F5, PCSK1N, WNT1, A0A5F8AV76, CSN2, FNDC5, CSN3, LTB, H2BC10, LOC718474, DBH, GDF5, A0A5F8A8V4, C1QTNF2, SHBG, VWC2L, SLPI, CPN1, WNT3A, C1QTNF1, LALBA, TGFB3, IL20, CCL18,
C1QTNF12, F12, LOC114670430, CBLN1, VEGFC, WNT10B, MASP2, IL13, PPBP, GRP, SERPINA7, OLFML1, PIP, SERPINA4, CXCL16, KCP, PLA1A, ANPEP, EDN2, IFNL1, P60032, C1QTNF6, SERPINF1, VEGFB, CILP,
RS1, GKN2, BMP2, GDF3, GH1, WNT2, PROZ, CHIA, AZU1, PRRG4, CCL26, CCL1, MPO, PRRG3, LIPG, SCGB1D4, LOC114680396, SFTPC, WNT5B, GREM2, CST8, A0A1D5QE29, SEMG2, PDGFD, KRTDAP,
OPRPN, GHRH, LOC106994543, LIPI, RNASE7, CPB1, RSPO1, CST5, RTD1B, IL18BP, LCAT, KLK15, RNASE4, SMPDL3A, TNFSF15, CDSN, LOXL3, SERPINB1, PI15, WNT9A, HFE, FSTL1, GDF10, F7, CCN3,
LCN12, QSOX1, NELL2, GIP, VWC2, NOG, INS, GLIPR1L2, ODAM, TNFSF4, LOXL1, CBLN2, PF4V1, PRSS37, C1QTNF7, LOC106992406, SPINK14, OLFML2A, TINAG, CTSG, VMO1, TLL1, WFDC2, SEMA4D, IGFL3,
RTD1C, PAPPA, A0A5F8A603, A0A1D5QQV7, LOC706747, WNT5A, CRISPLD2, AHSG, STC2, CPXM1, LYG1, ELANE, LOC701946, PRSS58, IGFL1, LIF, CSF3, C1QTNF9, WFIKKN2, SOST, PLBD1, KLK5, RSPO3, H2BC11, A0A5F7ZSB2,
IL24, INHBB, WNT8A, FLRT2, S100A16, SPINK5, SERPINB10, C1QL3, RETNLB, CREG2, SERPINA1, BMP3, LOC696117, CRISP1, CPA4, LOC709755, SPINK7, LOX, LOC711329, WNT3, GDF6, SERPINB2, CLUL1, LOC707363, CTSZ,
IL7, GP2, CPE

Genes annotated directly: located in, IEA | is active in, IBA (155):
RBP4, CSF1, SMOC2, PTHLH, PDGFA, SCUBE2, NELL1, SLIT1, GSN, IGFL4, CTF1, LTF, SERPINE1, LYZ, FNDC4, CPXM2, CCL25, APP, WFDC1, SERPINE2, OLFM1, FST, C1QTNF3, FAM3D, PYY,
MFGE8, SERPINB9, FAM3A, PLAT, WNT7A, CALCB, IGF1, F8, EDN3, GRN, AGER, SPX, CCN2, CD5L, SERPINF2, ICAM1, CTSS, TAC1, CBLN3, UMODL1, CCK, IGSF10, MASP1, SERPINB8, LPL,
INHA, HRG, MMP2, CCL8, C8B, SERPINB11, SEMA3E, SERPINA5, ENG, TWSG1, CCL5, TNFSF13B, GDF9, HEXA, SCG2, RETN, FNDC1, PLTP, METRN, PDGFC, C1QL4, OLFM3, CARTPT, HBEGF, LOC114672122,
BMP7, C7, PATE2, C1QC, ADA2, CFHR5, GAL, IL18, LBP, LIPC, SERPING1, TF, PON2, TMEM41A, WNT11, LYPD8, WNT7B, LOC722315, TNF, GHV, CCL13, LCN9, SCUBE3, IL36A, PXDN,
C1R, CSF2, PCSK9, PSAP, LGI4, CDNF, PRL, EPO, NTF3, FSTL3, CFH, TFPI, CHI3L2, C1RL, IGFBP3, GLIPR2, SERPINC1, TNFSF12, FGF1, F9, HGFAC, STC1, GPHA2, SMPD1, PTN,
CHGB, CBLN4, SERPINA3, F10, KNG1, VEGFA, GDF7, SULF2, PNLIP, PCSK2, SPINLW1, PCSK1, SCUBE1, AEBP1, BMP6, ELSPBP1, CSH4, CCL19, IL34, SERPINB6, C1S, KLK6, CTSB, CHIT1, MEP1B,
FSTL4, ENPP2, ACHE, LGI1, IL27

Genes annotated directly: is active in, IBA (232):
ICAM5, LOC100425237, H2BC17, NT5E, LOC720132, ERVMER34-1, LOC106993568, A0A5F7ZZY5, LPA, LOC713144, LOC694600, PLBD2, LOC694372, LOC717486, A0A5F8AC33, A0A5F7ZR22, OMD, TRHDE, COL6A3, A0A5F7ZQN0, LOC106995530, A0A5F8AVB9, LOC719436, PGLYRP2, BGN,
FZD10, CKB, CTSF, CD1C, OVGP1, ERVV-1, TAFA5, SCGB3A2, H2BC5, H2BC15, LOC100426197, GPC3, CTSC, PRELP, FAM151A, CD1B, MMP28, ERVFRD-1, FGF20, LOC718495, EPX, MEP1A, LOC699599, A0A5F7Z9Q8, TAFA2,
LOC100425930, FMOD, LOC719702, A0A5F7ZY59, A0A5F8AEA5, A0A5F7ZNQ8, A0A5F8A3I0, MAMU-F, H9H333, HPGD, LOC713027, ADAM9, A0A5F8ADA0, COL9A2, CMA1, RARRES1, CLEC3A, NID2, FCGRT, KLK10, FGF3, A0A5F8A3V9, CPO, ENPEP, MCAM,
A0A5F8A015, MOXD1, LOC714001, LOC722413, FGF16, CTSD, SPINT3, A0A5F7ZER7, CD46, PRSS1, LUM, MMP25, CUZD1, A0A5F7ZLK6, TAFA3, F6W9V1, A0A5F7ZRY0, CD1E, ADAM15, LOC694135, LOC694466, LOC694004, DCN, A0A5F7ZYM7, CR1L,
MMP13, A0A5F8A0E6, A0A5F8AC80, LOC106998081, PAM, CELA3, A0A5F7ZAK7, A0A5F8AQB7, A0A5F8AD98, KLK1, A0A5F8AKC7, CILP2, LOC114676987, KERA, H2BC18, MMP26, GZMB, ACTG2, CR2, KLK13, ICAM2, PIK3IP1, OIT3, KLK9, ADPRH,
PRSS48, A0A5F7Z7S8, LOC698506, FAM151B, RNASE3, MMP16, A0A5F7ZJI5, A0A5F8A6E2, CFC1, BTD, ERVV-2, A0A5F7ZMY9, A0A5F7ZX84, ZPLD1, TFF3, LOC722432, A0A5F8A675, MMP17, A0A5F7ZG40, EPCAM, PPT2, KLK14, H9H2Y6, TMEFF2, CPD,
MAMU-E, GPC5, F7GWE6, ICAM4, A0A5F7Z9N8, A0A5F8ANY8, PRSS43, WFDC13, ADM5, A0A5F7Z9Q7, CPM, LVRN, A0A5F8AH61, MMP11, PRSS21, A0A1D5R1S8, A0A5F8A3Z1, MAMU-A3, A0A5F7ZFE4, MMP24, A0A5F8AS16, ADISSP, QSOX2, LOC114669773, KLK12,
TPO, TECTB, MMP19, PRSS2, GPC6, A0A5F7Z919, GPC2, H2BC14, ASPN, DDT, A0A5F8A0N4, CTSW, NPEPPS, H2BC26, MMP23, WFDC9, ASTL, CPA6, MICB, LOC703642, ABI3BP, GPC4, LOC114674393, HGF, SELL,
PRSS42, BCAM, LOC106995452, A0A5F8AGU7, MMP15, PROCR, A0A5F7ZF68, LOC722420, A0A5F8ADS2, TPSG1, CD1A, LOC694341, MR1, WFDC11, LXN, LOC694076, BMP1, CTSV, GUSBA, F7FPV8, CTSO, LOC722427, BRICD5, A0A1D5QVF7, FZD9,
A0A1D5QH92, H2BC9, CD1D, CR1, MUC4, AIMP1, MMP7

Genes annotated directly: located in, IEA; ISS | is active in, IBA (11):
- ADIPOQ (adiponectin, C1Q and collagen domain containing)
- ANG (angiogenin)
- BDNF (brain derived neurotrophic factor)
- BGLAP (bone gamma-carboxyglutamate protein)
- CTSK (cathepsin K)
- MIF (macrophage migration inhibitory factor)
- NPY (neuropeptide Y)
- PPY (pancreatic polypeptide)
- PTGDS (prostaglandin D2 synthase)
- SFTPA1 (surfactant protein A1)
- TGFB1 (transforming growth factor beta 1)

Genes annotated directly: located in, IEA | is active in, IEA; IBA (4):
- BTC (betacellulin)
- IL15 (interleukin 15)
- NRG1 (neuregulin 1)
- TGFA (transforming growth factor alpha)

Genes annotated directly: is active in, IEA (10):
SAMD1 LOC699292 CNDP1 PRCP ANKH ABCC6 HSPBP1 MME PREP CNTFR

Genes annotated directly: located in, IEA | is active in, IEA (20):
A0A1D5QMG0 A0A5F7ZV16 ALKAL1 ALKAL2 CD14 CRLF1 EGF HHIPL1 HPSE IL12B IL17A IL23A IL4 LGALS3 MMRN1 NPPC NPVF SOD3 TRH VIP

Genes annotated directly: located in, IEA; ISS (21):
- ADGRG1 (adhesion G protein-coupled receptor G1)
- APOA1 (apolipoprotein A1)
- APOC1 (apolipoprotein C1)
- APOC1A
- APOD (apolipoprotein D)
- APOE (apolipoprotein E)
- CCL17 (C-C motif chemokine ligand 17)
- CGA (glycoprotein hormones, alpha polypeptide)
- FCGR3 (Fc gamma receptor III)
- GHR (growth hormone receptor)
- HMGB2 (high mobility group box 2)
- HYAL1 (hyaluronidase 1)
- IL12A (interleukin 12A)
- MAPT (microtubule associated protein tau)
- NLRP3 (NLR family pyrin domain containing 3)
- PPIA (peptidylprolyl isomerase A)
- SLURP2 (secreted LY6/PLAUR domain containing 2)
- SNCA (synuclein alpha)
- SPOCK1 (SPARC (osteonectin), cwcv and kazal like domains proteoglycan 1)
- TGFB2 (transforming growth factor beta 2)
- TIMP1 (TIMP metallopeptidase inhibitor 1)

Genes annotated directly: is active in, IBA | located in, IEA; ISS (33):
CHI3L1, IL10, IFNG, GNRH2, MSTN, IL6, GAS6, REN, IL1A, P82319, IGFBP2, CCL3, DEFB1, IBSP, SFTPD, LOC719235, CAMP, CX3CL1, IL1B, GNRH1, ASIP, SFRP4, DEFB4, PROC, GAST,
RNASE6, KISS1, CCL2, CTSH, CCL11, LEP, CLEC3B, IL5

Genes annotated directly: is active in, IBA; IEA | located in, IEA (29):
A0A5F7ZY49, ACE, ADM2, AREG, CBLIF, CCL15, CCL22, CFD, CRH, CXCL8, GDF2, HAMP, IAPP, IL19, IL2, IL33, IL9, LOC716890, NRTN, OSTN, PGLYRP1, PSPN, PTH, S100B, SERPINA6,
TCN2, TNFSF10, TTR, UCN2

Genes annotated directly: is active in, IBA; IEA (4):
CXCL17, CPA3, GZMK, EPGN

Further genes annotated to more specific terms (236):
P3H2, REELD1, PKD1, ENTPD2, GFOD1, ALPL, TNN, GARS1, AGO2, CD151, MEGF11, LOC100425407, COL22A1, CNMD, COL4A1, ALDOA, CA4, DLG1, TSPAN9, NTNG1, ALDH3A1, CYLC2, AMELY, AMELX, COL6A5,
COLEC12, VWA5A, C4H6orf15, MMP20, ECM2, LAMA4, ALDH1A1, CD274, SDCBP, H2AC6, F6PXT8, AP3B1, UCMA, ZP3, FREM2, MMP3, CD86, COL4A2, SPOCK3, NPNT, FREM3, CFL1, LOC114672186, TMEM87B, LAMC2,
H9H2V9, CUBN, LTBP4, LAD1, HSPA8, OGN, SCNN1B, FRRS1, DICER1, SLC26A4, COL9A3, ELN, EFEMP2, RUFY3, PHOSPHO1, A0A5F7ZST8, OTOGL, ARRDC4, LRIT1, A0A5F7ZNN1, PLOD1, SRI, ADAMTS1, SLC2A4, LTBP2,
AMTN, MAMDC2, RAB5B, BAG6, LTBP3, ABCB6, COL4A6, LAMC3, COL21A1, CRELD1, MFAP1, NTNG2, BLOC1S6, CHAD, ADAMTS18, COL4A4, CDH8, SNED1, NID1, SORD, SNAPIN, BHMT2, COL15A1, GPRC5C, CLIC3,
COL12A1, PMEL, ADAMTSL3, PDCD6IP, PKHD1L1, ADAMTS6, CD9, HSPA4, AGRN, TBCEL, ADAMTSL1, LAMC1, LOC712405, HSPG2, AHNAK, CD93, SCNN1G, SPON1, LOC720791, TGM2, SDC1, ANGPTL5, COL17A1, PCYOX1, MFAP2,
PKHD1, FBN3, COL28A1, MMP27, SPAG6, TSG101, ZP2, AP3D1, DMP1, ATG9A, TIMP3, COL14A1, LAMB3, COL13A1, SLC9A3, MEGF9, PROM1, PRSS36, LOC693357, CD47, CLIC1, COL19A1, IMPG1, ADAMTS17, SCNN1A,
SLC12A1, PKD2, ADAMTS14, MMP1, TNR, COL16A1, GPRC5B, GFOD2, HAPLN2, GPRC5D, LAMA3, ITGA6, HAPLN4, ZP4, OPTC, HSD17B12, RELL2, CHADL, MMP10, SLC11A2, ADAMTS7, FRAS1, EPCIP, ADAMTS12, EPYC,
TFIP11, FIBCD1, ZP1, CD81, CCIN, LAMA2, SNX18, NAGLU, MEPE, POSTN, ACTG1, HNRNPA2B1, ADAMTS16, AQP2, AMBN, XPNPEP2, COL4A3, PLAA, LAMA5, ANXA2, COL6A6, SPON2, SLC30A3, CCDC80, GPRC5A,
HAPLN3, LAMB2, IMPG2, EGFLAM, HAS3, RAB11A, CHL1, RAB4A, ARRDC1, HPSE2, LAMB4, FREM1, ADAMTS2, NSUN2, SLC12A3, SCARA3, RAP2B, ADGRB3, GLG1, PLOD2, SRPX, CYLC1, EMCN, SERAC1, FBLN5,
BCAN, ADAMTS8, MFAP5, HAS2, PODXL, ITGA2B, SPOCK2, COL4A5, NYX, HEXD, PROM2
